Organism: Mus musculus
Source: Mouse Genome Informatics, Mammalian Phenotype annotations of single-gene genotypes

Genes whose perturbation gives this phenotype (1):
- Nubp2 (nucleotide binding protein 2): Nubp2<dor>/Nubp2<dor> PMID:31733190

Phenotype: small mandibular prominence
reduced size of the paired ventral prominences formed by bifurcation of the first pharyngeal arches in the embryo; the two prominences unite ventrally and fuse to form the mandible and lower lip
Identifier: MP:0030346
Synonyms: decreased mandibular prominence size; reduced mandibular prominence size; small mandibular process
Parent terms: is a abnormal mandibular prominence morphology
